Organism: Homo sapiens
Source: Harmonizome dataset HPO Gene-Disease Associations
Set type: phenotype
Association: gene-phenotype associations by mapping disease genes to disease phenotypes
Measurement: association by data aggregation

Genes (18):
ACP5, PAPSS2, COL10A1, GNPAT, B3GALT6, TRAPPC2, COL2A1, CHST3, CCN6, ZBTB20, SLC39A13, COMP, SOST, CLCN7, KIF22, MMP13, COL9A1, EIF2AK3

Set: abnormality of the vertebral endplates
Any abnormality of the vertebral end plates, which are the top and bottom portions of the vertebral bodies that interface with the vertebral discs. (Human Phenotype Ontology, HP_0005106)
Link: http://compbio.charite.de/hpoweb/showterm?id=HP:0005106
